# diet induced thermogenesis

Organism: Danio rerio
Source: Gene Ontology annotations
Aspect: biological process
Evidence codes: ISS sequence or structural similarity

The process that results in increased metabolic rate in tissues of an organism. It is triggered by the detection of dietary excess. This process is achieved via signaling in the sympathetic nervous system.

Genes annotated directly (1):
- oma1 (OMA1 zinc metallopeptidase): involved in, ISS

Identifier: GO:0002024
Parent terms: is a adaptive thermogenesis; part of response to dietary excess
